synaptic vesicle membrane
Xenopus tropicalis, Gene Ontology annotations

The lipid bilayer surrounding a synaptic vesicle.

Identifier: GO:0030672
Parent terms: is a exocytic vesicle membrane; part of synaptic vesicle
Child terms with annotated genes: extrinsic component of synaptic vesicle membrane (2)
Aspect: cellular component
Evidence codes: IBA biological aspect of ancestor; IEA electronic annotation; ISS sequence or structural similarity

Genes annotated directly (1):
- slc17a7 (solute carrier family 17 (vesicular glutamate transporter), member 7): located in, ISS; IEA | is active in, IBA

Genes annotated directly: located in, IEA | is active in, IBA (13):
- sv2c (synaptic vesicle glycoprotein 2C)
- tmem163 (transmembrane protein 163)
- sv2b (synaptic vesicle glycoprotein 2B)
- syt8 (synaptotagmin 8)
- slc18a2 (solute carrier family 18 member A2)
- syt5 (synaptotagmin 5)
- syt1 (synaptotagmin 1)
- sv2a (synaptic vesicle glycoprotein 2A)
- syp (synaptophysin)
- slc17a8 (solute carrier family 17 (vesicular glutamate transporter), member 8)
- slc17a6 (solute carrier family 17 member 6)
- dtnbp1 (dystrobrevin binding protein 1)
- syt2 (synaptotagmin 2)

Genes annotated directly: located in, IEA (19):
slc17a5, atp6v1b2, septin8, slc9b2, lamp5, snapin, stx1a, ptprd, syt7, dnm1l, atp6v0c, slc30a3, atp6ap2, svop, rph3a, atp6v0a1, syt12, scamp5, amph

Genes annotated directly: is active in, IBA (34):
- atp6v1g1 (ATPase, H+ transporting, lysosomal 13kDa, V1 subunit G1)
- atp6v1g2 (ATPase H+ transporting V1 subunit G2)
- atp6v1g3 (ATPase, H+ transporting, lysosomal 13kDa, V1 subunit G3)
- borcs5 (BLOC-1 related complex subunit 5)
- clta (clathrin light chain A)
- cltb (clathrin, light chain B)
- LOC100497338 (synaptotagmin-1)
- LOC101732756
- mctp1 (multiple C2 domains, transmembrane 1)
- mctp2 (multiple C2 domains, transmembrane 2)
- otof (otoferlin)
- phaf1 (phagophore assembly factor 1)
- sema4c (semaphorin 4C)
- slc18a1 (solute carrier family 18 member A1)
- slc18a1.3 (solute carrier family 18 member A1 gene 3)
- slc18a1.4 (solute carrier family 18 member A1 gene 4)
- slc18a1.5 (solute carrier family 18 member A1 gene 5)
- slc18a1.7 (solute carrier family 18 member A1 gene 7)
- slc18a1.8 (solute carrier family 18 member A1 gene 8)
- snca (synuclein alpha)
- stx12 (syntaxin 12)
- syn1 (synapsin I)
- syn2 (synapsin II)
- syn3 (synapsin III)
- syndig1 (synapse differentiation inducing 1)
- syngr3 (synaptogyrin 3)
- syngr4 (synaptogyrin 4)
- synpr (synaptoporin)
- sypl1 (synaptophysin-like 1)
- sypl2 (synaptophysin like 2)
- syt13 (synaptotagmin 13)
- unc13a (unc-13 homolog A)
- unc13b (unc-13 homolog B)
- unc13c (unc-13 homolog C)

Further genes annotated to more specific terms (1):
doc2a
